Organism: Mus musculus (genes given as human orthologs)
Source: Harmonizome dataset MPO Gene-Phenotype Associations
Set type: phenotype
Association: gene-phenotype associations from phenotyping studies of knockout mice
Measurement: association by various assays depending on phenotype

Genes (9):
- TFRC (transferrin receptor)
- EBP (EBP cholestenol delta-isomerase)
- FOSL1 (FOS like 1, AP-1 transcription factor subunit)
- TMOD1 (tropomodulin 1)
- FLT1 (fms related receptor tyrosine kinase 1)
- EPOR (erythropoietin receptor)
- KLF1 (KLF transcription factor 1)
- F3 (coagulation factor III, tissue factor)
- GFI1B (growth factor independent 1B transcriptional repressor)

Gene list: abnormal embryonic erythrocyte morphology
any structural anomaly of the embryonic blood cells that carry oxygen; embryonic erythrocytes arise from yolk sac blood islands and express different types of hemoglobins (beta-H1, gamma-1 and zeta) than adult erythrocytes, and can enucleate in circulation (Mammalian Phenotype Ontology, MP_0004230)
Link: http://www.informatics.jax.org/searches/Phat.cgi?id=MP:0004230
